# reduced translation initiation

Organism: Caenorhabditis elegans
Source: WormBase phenotype annotations

The rate of the process preceding formation of the peptide bond between the first two amino acids of a protein is reduced. This process includes the formation of a complex of the ribosome, mRNA, and an initiation complex that contains the first aminoacyl-tRNA.  Increase in free ribosomes (monosomes) are indicative of reduced translation initiation.

Genes whose perturbation gives this phenotype (1):
- ifg-1 (MIF4G domain-containing protein): (RNAi) WBPaper00039835

Identifier: WBPhenotype:0002137
Parent terms: is a translation variant
